GO Molecular Function Annotations 2025
Organism: Homo sapiens
Source: Harmonizome
curated annotations of genes with molecular functions

## 5-oxo-6E,8Z,11Z,14Z-icosatetraenoic acid binding
Interacting selectively and non-covalently with 5-oxo-6E,8Z,11Z,14Z-icosatetraenoic acid, a straight-chain fatty acid with twenty carbon atoms and four double bonds. (Gene Ontology, GO_0050646)
Genes: OXER1

## plasmanylethanolamine desaturase activity
Genes: PEDS1

## inositol-1,4,5-trisphosphate 3-kinase activity
Catalysis of the reaction: 1D-myo-inositol 1,4,5-trisphosphate + ATP = 1D-myo-inositol 1,3,4,5-tetrakisphosphate + ADP + 2 H(+). (Gene Ontology, GO_0008440)
Genes: IPMK, ITPKA, ITPKB, ITPKC

## aminomethyltransferase activity
Catalysis of the reaction: (6S)-tetrahydrofolate + S-aminomethyldihydrolipoylprotein = (6R)-5,10-methylenetetrahydrofolate + NH3 + dihydrolipoylprotein. (Gene Ontology, GO_0004047)
Genes: AMT, GCSH

## thromboxane A2 receptor binding
Interacting selectively and non-covalently with a thromboxane A2 receptor. (Gene Ontology, GO_0031870)
Genes: RPGRIP1L

## 20-aldehyde-leukotriene B4 20-monooxygenase activity
Genes: CYP4F2, CYP4F3

## lithocholic acid binding
Interacting selectively and non-covalently with lithocholic acid. (Gene Ontology, GO_1902121)
Genes: VDR

## dolichyl pyrophosphate Glc2Man9GlcNAc2 alpha-1,2-glucosyltransferase activity
Genes: ALG10B

## BRE binding
Interacting selectively and non-covalently with the RNA element BRE (Bruno response element). (Gene Ontology, GO_0042835)
Genes: CELF1, CELF4

## inositol diphosphate pentakisphosphate diphosphatase activity
Catalysis of the reaction: inositol diphosphate pentakisphosphate + H2O = inositol hexakisphosphate + phosphate. (Gene Ontology, GO_0052842)
Genes: NUDT3

## beta-ureidopropionase activity
Catalysis of the reaction: N-carbamoyl-beta-alanine + H2O = beta-alanine + CO2 + NH3. (Gene Ontology, GO_0003837)
Genes: UPB1

## UTP-monosaccharide-1-phosphate uridylyltransferase activity
Catalysis of the reaction: UTP + a monosaccharide 1-phosphate = diphosphate + UDP-monosaccharide. (Gene Ontology, GO_0051748)
Genes: UGP2

## amidinotransferase activity
Catalysis of the reversible transfer of an amidino group to an acceptor. (Gene Ontology, GO_0015067)
Genes: GATM

## glycine N-methyltransferase activity
Catalysis of the reaction: S-adenosyl-L-methionine + glycine = S-adenosyl-L-homocysteine + sarcosine. (Gene Ontology, GO_0017174)
Genes: GNMT

## N-acetylglucosaminyl-proteoglycan 4-beta-glucuronosyltransferase activity
Catalysis of the reaction: N-acetyl-alpha-D-glucosaminyl-(1,4)-beta-D-glucuronosyl-proteoglycan + UDP-alpha-D-glucuronate = beta-D-glucuronosyl-(1,4)-N-acetyl-alpha-D-glucosaminyl-(1,4)-beta-D-glucuronosyl-proteoglycan + UDP. (Gene Ontology, GO_0050509)
Genes: EXT1, EXT2

## chondroitin-glucuronate 5-epimerase activity
Catalysis of the reaction: chondroitin D-glucuronate = dermatan L-iduronate. (Gene Ontology, GO_0047757)
Genes: DSE, DSEL

## adenosine kinase activity
Catalysis of the reaction: ATP + adenosine = ADP + AMP. (Gene Ontology, GO_0004001)
Genes: AK1

## oxytocin receptor binding
Interacting selectively and non-covalently with an oxytocin receptor. (Gene Ontology, GO_0031855)
Genes: OXT

## 3 iron, 4 sulfur cluster binding
Interacting selectively and non-covalently with a 3 iron, 4 sulfur (3Fe-4S) cluster; this cluster consists of three iron atoms, with the inorganic sulfur atoms found between the irons and acting as bridging ligands. It is essentially a 4Fe-4S cluster with one iron missing. (Gene Ontology, GO_0051538)
Genes: ACO1, SDHB

## methylglutaconyl-CoA hydratase activity
Catalysis of the reaction: (S)-3-hydroxy-3-methylglutaryl-CoA = trans-3-methylglutaconyl-CoA + H(2)O. (Gene Ontology, GO_0004490)
Genes: AUH

## testosterone 16-beta-hydroxylase activity
Genes: CYP2B6

## 5-hydroxy-6E,8Z,11Z,14Z-icosatetraenoic acid binding
Interacting selectively and non-covalently with 5-hydroxy-6E,8Z,11Z,14Z-icosatetraenoic acid, a straight-chain fatty acid with twenty carbon atoms and four double bonds. (Gene Ontology, GO_0050647)
Genes: OXER1

## dermatan 2-sulfotransferase activity
Genes: UST

## tRNA dihydrouridine synthase activity
Catalysis of the reaction: tRNA-uracil + acceptor = tRNA-dihydrouridine + reduced acceptor. (Gene Ontology, GO_0017150)
Genes: DUS1L, DUS2, DUS3L, DUS4L

## guanyl nucleotide binding
Interacting selectively and non-covalently with guanyl nucleotides, any compound consisting of guanosine esterified with (ortho)phosphate. (Gene Ontology, GO_0019001)
Genes: RRAGB

## CXCR4 chemokine receptor binding
Interacting selectively and non-covalently with a CXCR4 chemokine receptor. (Gene Ontology, GO_0031723)
Genes: TFF2

## cholecystokinin receptor activity
Combining with cholecystokinin and transmitting the signal across the membrane by activating an associated G-protein to initiate a change in cell activity. Cholecystokinin can act as a neuropeptide or as a gastrointestinal hormone. (Gene Ontology, GO_0004951)
Genes: CCKAR, CCKBR

## phosphatidylserine decarboxylase activity
Catalysis of the reaction: H(+) + phosphatidyl-L-serine = CO(2) + phosphatidylethanolamine. (Gene Ontology, GO_0004609)
Genes: PISD

## galactokinase activity
Catalysis of the reaction: D-galactose + ATP = alpha-D-galactose 1-phosphate + ADP + 2 H(+). (Gene Ontology, GO_0004335)
Genes: GALK1, GALK2

## chemokine (C-C motif) ligand 21 binding
Interacting selectively and non-covalently with chemokine (C-C motif) ligand 21. (Gene Ontology, GO_0035758)
Genes: CCR7

